Compound: EXEL-2880/GSK-1363089
Species: Homo sapiens
Database: DSigDB
Evidence: kinase inhibitor profiling, Kinome Scan panel

Targets (149):
- MAP3K12 (mitogen-activated protein kinase kinase kinase 12): Kd 22.0 nM
- PTK2B (protein tyrosine kinase 2 beta): Kd 14.0 nM
- RIPK1 (receptor interacting serine/threonine kinase 1): Kd 850.0 nM
- AURKC (aurora kinase C): Kd 12.0 nM
- SYK (spleen associated tyrosine kinase): Kd 280.0 nM
- MAP4K1 (mitogen-activated protein kinase kinase kinase kinase 1): Kd 44.0 nM
- MET (MET proto-oncogene, receptor tyrosine kinase): Kd 1.0 nM; Kd 0.82 nM; Kd 1.4 nM
- BLK (BLK proto-oncogene, Src family tyrosine kinase): Kd 5.4 nM
- TEC (tec protein tyrosine kinase): Kd 310.0 nM
- MAP4K5 (mitogen-activated protein kinase kinase kinase kinase 5): Kd 4.0 nM
- STK36 (serine/threonine kinase 36): Kd 180.0 nM
- MAPK15 (mitogen-activated protein kinase 15): Kd 73.0 nM
- MKNK2 (MAPK interacting serine/threonine kinase 2): Kd 3.7 nM
- TEK (TEK receptor tyrosine kinase): Kd 3.1 nM
- MAPK14 (mitogen-activated protein kinase 14): Kd 320.0 nM
- CDK16 (cyclin dependent kinase 16): Kd 890.0 nM
- ERBB2 (erb-b2 receptor tyrosine kinase 2): Kd 580.0 nM
- KIT (KIT proto-oncogene, receptor tyrosine kinase): Kd 2.5 nM; Kd 2.4 nM; Kd 7.6 nM; Kd 2.7 nM
- FYN (FYN proto-oncogene, Src family tyrosine kinase): Kd 88.0 nM
- HCK (HCK proto-oncogene, Src family tyrosine kinase): Kd 15.0 nM
- ULK3 (unc-51 like kinase 3): Kd 450.0 nM
- MAP3K7 (mitogen-activated protein kinase kinase kinase 7): Kd 540.0 nM
- TIE1 (tyrosine kinase with immunoglobulin like and EGF like domains 1): Kd 0.79 nM
- TNIK (TRAF2 and NCK interacting kinase): Kd 210.0 nM
- INSRR (insulin receptor related receptor): Kd 53.0 nM
- MAPK9 (mitogen-activated protein kinase 9): Kd 670.0 nM
- SRMS (src-related kinase lacking C-terminal regulatory tyrosine and N-terminal myristylation sites): Kd 18.0 nM
- MAP2K1 (mitogen-activated protein kinase kinase 1): Kd 12.0 nM
- EPHB6 (EPH receptor B6): Kd 1.3 nM
- CSF1R (colony stimulating factor 1 receptor): Kd 1.8 nM
- LCK (LCK proto-oncogene, Src family tyrosine kinase): Kd 6.0 nM
- MAP3K19 (mitogen-activated protein kinase kinase kinase 19): Kd 5.5 nM
- CDK13 (cyclin dependent kinase 13): Kd 210.0 nM
- MAPK13 (mitogen-activated protein kinase 13): Kd 54.0 nM
- NEK9 (NIMA related kinase 9): Kd 470.0 nM
- SLK (STE20 like kinase): Kd 3.0 nM
- FLT1 (fms related receptor tyrosine kinase 1): Kd 3.8 nM
- YES1 (YES proto-oncogene 1, Src family tyrosine kinase): Kd 48.0 nM
- FGFR1 (fibroblast growth factor receptor 1): Kd 690.0 nM
- CDK11B (cyclin dependent kinase 11B): Kd 640.0 nM
- SIK1 (salt inducible kinase 1): Kd 160.0 nM
- NTRK1 (neurotrophic receptor tyrosine kinase 1): Kd 4.8 nM
- CLK1 (CDC like kinase 1): Kd 550.0 nM
- HIPK3 (homeodomain interacting protein kinase 3): Kd 43.0 nM
- MAP3K20 (mitogen-activated protein kinase kinase kinase 20): Kd 45.0 nM
- PDGFRA (platelet derived growth factor receptor alpha): Kd 4.5 nM
- NLK (nemo like kinase): Kd 170.0 nM
- EPHB2 (EPH receptor B2): Kd 3.9 nM
- EPHA2 (EPH receptor A2): Kd 3.6 nM
- MAP2K5 (mitogen-activated protein kinase kinase 5): Kd 2.5 nM
- FLT3 (fms related receptor tyrosine kinase 3): Kd 0.82 nM; Kd 2.6 nM; Kd 11.0 nM; Kd 1.5 nM
- TBK1 (TANK binding kinase 1): Kd 800.0 nM
- IGF1R (insulin like growth factor 1 receptor): Kd 430.0 nM
- ITK (IL2 inducible T cell kinase): Kd 69.0 nM
- MYO3B (myosin IIIB): Kd 690.0 nM
- PTK6 (protein tyrosine kinase 6): Kd 4.3 nM
- AXL (AXL receptor tyrosine kinase): Kd 0.093 nM
- FER (FER tyrosine kinase): Kd 37.0 nM
- CDK17 (cyclin dependent kinase 17): Kd 170.0 nM
- IRAK3 (interleukin 1 receptor associated kinase 3): Kd 370.0 nM
- HIPK2 (homeodomain interacting protein kinase 2): Kd 220.0 nM
- CAMKK1 (calcium/calmodulin dependent protein kinase kinase 1): Kd 550.0 nM
- NTRK2 (neurotrophic receptor tyrosine kinase 2): Kd 4.1 nM
- FES (FES proto-oncogene, tyrosine kinase): Kd 110.0 nM
- MERTK (MER proto-oncogene, tyrosine kinase): Kd 0.27 nM
- RIPK2 (receptor interacting serine/threonine kinase 2): Kd 21.0 nM
- PDGFRB (platelet derived growth factor receptor beta): Kd 0.96 nM
- PIP4K2C (phosphatidylinositol-5-phosphate 4-kinase type 2 gamma): Kd 28.0 nM
- ALK (ALK receptor tyrosine kinase): Kd 69.0 nM
- ERBB4 (erb-b2 receptor tyrosine kinase 4): Kd 610.0 nM
- MAP3K10 (mitogen-activated protein kinase kinase kinase 10): Kd 530.0 nM
- EPHA7 (EPH receptor A7): Kd 2.5 nM
- AURKA (aurora kinase A): Kd 440.0 nM
- CDK19 (cyclin dependent kinase 19): Kd 87.0 nM
- CDK14 (cyclin dependent kinase 14): Kd 31.0 nM
- CDC42BPB (CDC42 binding protein kinase beta): Kd 330.0 nM
- PRKAA1 (protein kinase AMP-activated catalytic subunit alpha 1): Kd 730.0 nM
- MAP4K3 (mitogen-activated protein kinase kinase kinase kinase 3): Kd 110.0 nM
- STK35 (serine/threonine kinase 35): Kd 230.0 nM
- CDK18 (cyclin dependent kinase 18): Kd 250.0 nM
- MUSK (muscle associated receptor tyrosine kinase): Kd 13.0 nM
- MKNK1 (MAPK interacting serine/threonine kinase 1): Kd 72.0 nM
- MAP4K4 (mitogen-activated protein kinase kinase kinase kinase 4): Kd 190.0 nM
- EIF2AK1 (eukaryotic translation initiation factor 2 alpha kinase 1): Kd 980.0 nM
- EPHA3 (EPH receptor A3): Kd 1.0 nM
- CDK8 (cyclin dependent kinase 8): Kd 130.0 nM
- LYN (LYN proto-oncogene, Src family tyrosine kinase): Kd 9.1 nM
- CDC42BPG (CDC42 binding protein kinase gamma): Kd 180.0 nM
- EPHB1 (EPH receptor B1): Kd 12.0 nM
- CDK11A (cyclin dependent kinase 11A): Kd 480.0 nM
- EPHB4 (EPH receptor B4): Kd 12.0 nM
- TTK (TTK protein kinase): Kd 430.0 nM
- BMX (BMX non-receptor tyrosine kinase): Kd 200.0 nM
- CDC42BPA (CDC42 binding protein kinase alpha): Kd 660.0 nM
- TYRO3 (TYRO3 protein tyrosine kinase): Kd 2.0 nM
- PLK4 (polo like kinase 4): Kd 3.5 nM
- TNK1 (tyrosine kinase non receptor 1): Kd 21.0 nM
- STK10 (serine/threonine kinase 10): Kd 0.53 nM
- CDKL2 (cyclin dependent kinase like 2): Kd 240.0 nM
- FGFR2 (fibroblast growth factor receptor 2): Kd 800.0 nM
- CDK7 (cyclin dependent kinase 7): Kd 3.7 nM
- CLK4 (CDC like kinase 4): Kd 850.0 nM
- HIPK4 (homeodomain interacting protein kinase 4): Kd 0.51 nM
- DDR1 (discoidin domain receptor tyrosine kinase 1): Kd 0.2 nM
- STK33 (serine/threonine kinase 33): Kd 98.0 nM
- EGFR (epidermal growth factor receptor): Kd 120.0 nM; Kd 370.0 nM; Kd 210.0 nM; Kd 190.0 nM
- MELK (maternal embryonic leucine zipper kinase): Kd 300.0 nM
- MST1R (macrophage stimulating 1 receptor): Kd 3.0 nM
- CSK (C-terminal Src kinase): Kd 120.0 nM
- TESK1 (testis associated actin remodelling kinase 1): Kd 260.0 nM
- LTK (leukocyte receptor tyrosine kinase): Kd 110.0 nM
- EPHA5 (EPH receptor A5): Kd 6.6 nM
- EPHA8 (EPH receptor A8): Kd 1.8 nM
- LIMK1 (LIM domain kinase 1): Kd 680.0 nM
- PTK2 (protein tyrosine kinase 2): Kd 180.0 nM
- MAP2K2 (mitogen-activated protein kinase kinase 2): Kd 13.0 nM
- MAPK11 (mitogen-activated protein kinase 11): Kd 760.0 nM
- NTRK3 (neurotrophic receptor tyrosine kinase 3): Kd 3.4 nM
- AURKB (aurora kinase B): Kd 43.0 nM
- KDR (kinase insert domain receptor): Kd 12.0 nM
- CHEK2 (checkpoint kinase 2): Kd 57.0 nM
- MAP3K13 (mitogen-activated protein kinase kinase kinase 13): Kd 16.0 nM
- MAP3K9 (mitogen-activated protein kinase kinase kinase 9): Kd 1000.0 nM
- ROS1 (ROS proto-oncogene 1, receptor tyrosine kinase): Kd 14.0 nM
- SRC (SRC proto-oncogene, non-receptor tyrosine kinase): Kd 20.0 nM
- CDK15 (cyclin dependent kinase 15): Kd 32.0 nM
- DDR2 (discoidin domain receptor tyrosine kinase 2): Kd 3.6 nM
- ABL1 (ABL proto-oncogene 1, non-receptor tyrosine kinase): Kd 110.0 nM; Kd 4.0 nM; Kd 18.0 nM; Kd 10.0 nM
- FLT4 (fms related receptor tyrosine kinase 4): Kd 1.5 nM
- EPHB3 (EPH receptor B3): Kd 85.0 nM
- TXK (TXK tyrosine kinase): Kd 530.0 nM
- EPHA1 (EPH receptor A1): Kd 6.2 nM
- RIPK4 (receptor interacting serine/threonine kinase 4): Kd 900.0 nM
- DSTYK (dual serine/threonine and tyrosine protein kinase): Kd 510.0 nM
- TNNI3K (TNNI3 interacting kinase): Kd 130.0 nM
- MAPK12 (mitogen-activated protein kinase 12): Kd 390.0 nM
- TNK2 (tyrosine kinase non receptor 2): Kd 200.0 nM
- RET (ret proto-oncogene): Kd 0.74 nM; Kd 2.8 nM; Kd 1.6 nM; Kd 0.67 nM
- EPHA6 (EPH receptor A6): Kd 1.1 nM
- FGFR3 (fibroblast growth factor receptor 3): Kd 910.0 nM
- MAP3K11 (mitogen-activated protein kinase kinase kinase 11): Kd 340.0 nM
- FGR (FGR proto-oncogene, Src family tyrosine kinase): Kd 40.0 nM
- SIK2 (salt inducible kinase 2): Kd 640.0 nM
- EPHA4 (EPH receptor A4): Kd 1.9 nM
- BTK (Bruton tyrosine kinase): Kd 76.0 nM
- HIPK1 (homeodomain interacting protein kinase 1): Kd 420.0 nM
- FRK (fyn related Src family tyrosine kinase): Kd 3.8 nM
- INSR (insulin receptor): Kd 210.0 nM
- ABL2 (ABL proto-oncogene 2, non-receptor tyrosine kinase): Kd 27.0 nM
